ONECUT2
Homo sapiens, Harmonizome dataset JASPAR Predicted Human Transcription Factor Targets 2025

one cut homeobox 2. This gene encodes a member of the onecut family of transcription factors, which are characterized by a cut domain and an atypical homeodomain. The protein binds to specific DNA sequences and stimulates expression of target genes, including genes involved in melanocyte and hepatocyte differentiation. [provided by RefSeq, Jul 2008] (NCBI Entrez Gene Database, 9480)

Link: https://ncbi.nlm.nih.gov/gene/9480
Set type: transcription factor
Association: target gene-transcription factor associations predicted using known transcription factor binding site motifs
Measurement: association by computational motif search

Genes (321):
CRLF2, DEFB132, FICD, MIER3, URAD, GUCA1ANB-GUCA1A, JCAD, H4C15, RFWD3, SDR42E2, HSD17B10, MYRFL, OR3A2, OR1R1, NXPE2, RPSA, OR6Y1, OR5H6, TMEM202, MMP12, SMIM10, GPHN, PCDHB15, PFDN4, LEKR1,
OR56B1, MOGAT1, KRTAP22-2, FBN2, MMP27, GGPS1, NUBP2, IL33, CDRT4, CD84, CSTF2T, CREBRF, CTNNB1, OR5B17, OR56A1, NT5C1B-RDH14, PAFAH1B1, OR5D18, IPO11, OR5AP2, ZNF22, RXFP2, LECT2, FABP5, NSRP1,
KNL1, OR8K3, PRAMEF2, PRAMEF1, ABCB11, MSTN, OR7G1, OR7G2, CALU, TSBP1, SSR3, MLPH, SETSIP, GFRA1, DYNLT3, SPIRE2, ASIC5, PIK3CA, WFDC11, KRTAP24-1, POLR1B, MUC19, MS4A4A, OPRPN, OR1E1,
HTATIP2, KLRC4-KLRK1, LIPH, AP3S2, KRTAP13-2, CDH12, OR2D2, OR6N2, KRTAP23-1, KRTAP13-3, FAM47B, PKD1L3, PRDM13, MECR, POLR2D, RNF141, DKK4, CFAP54, CEP55, TMEM126A, TRO, TENT2, DNAJC21, OR11H12, OR11H1,
ARID5B, ZNF474, ZNF475, DNAJC22, DCAF8L2, IL20RB, SLITRK5, SLC25A46, SMR3B, CPA5, MRPL39, THOP1, SPZ1, REELD1, OR6K6, OR6T1, NDUFA2, ZNF419, ZBTB38, OPN1MW3, RCSD1, CFAP68, PTRH2, VMP1, SLC22A5,
OR1Q1, SFI1, MRPS17, OR2T10, TSSK4, CDY2A, CDY1, SOD3, TMPRSS11F, YJU2, TRIM39-RPP21, KRTAP19-8, TANGO6, PALLD, FXN, FAM3D, HNF1A, ZFC3H1, ZNF664, HMBOX1, INTS9, IL3, LYPD6, DEFB109B, SPRYD4,
KDSR-DT, GAP43, LRRC39, ZNF354C, DNM3, G6PC2, KRTAP6-2, FAM240B, ZNF700, CRISP3, DPT, RNF5, PLA2G5, SH3RF2, TSPY10, METTL9, CLEC2D, SACM1L, EYA4, SLC5A7, EI24, ZFAND3, ZPLD1, MBD4, CSE1L,
HSD17B11, OR4C46, SERPINI2, SPINK5, KBTBD2, KRTAP3-2, MYO3B, MBD3L4, LIMS3, MRPS30, STEAP2, BPIFB6, ZW10, NMUR2, COA4, MTMR9, MBD3L2B, LRRC9, CCL23, ACKR4, NUP107, OR13C8, TTLL10, PELP1, GOSR2,
LYVE1, CWC27, LYRM9, WDR74, DUSP19, OR4C5, CCDC198, GLIPR1L1, RAB21, PSMD9, OR14L1, FPGT-TNNI3K, C1S, GLYATL3, TMEM212, JADE3, KIAA2012, CYP21A2, GMCL2, PDHA2, UBN2, PCDHB5, CCM2, DGAT2L6, RPP30,
PCDHA9, CR2, SNRNP40, AASDH, S1PR1, TRIM51, TPST2, OR1A2, GDPD4, ZNF33A, GDNF, PHF20L1, SLC1A4, TMOD4, LRRC70, H1-7, PCMT1, PLS1, CCL28, KIN, ATP5F1C, SSPN, SPATA31A1, KCNMB3, FMC1-LUC7L2,
OR5I1, SCG5, CPNE2, SRI, FYCO1, SGCD, WWTR1, CD163, ABCE1, MYL4, EFCAB13, DLC1, NSUN6, ARL5B, TLCD5, SLC45A2, EYS, SLFN14, DAB2, RASSF3, GSX2, PCDHA1, S100A12, UFSP2, NPRL3,
CNPY4, H2AZ2, KLHL15, CPNE6, CCDC157, NAXE, TRAT1, PRR23D2, SYTL3, OR5K1, TM4SF18, ARGFX, H2AC11, KLRC4, IQCJ, OR5K3, RMDN2, TFEC, SLC35G4, MORF4L1, IYD, LRFN3, OR4Q3, P2RY12, P2RY14,
KLHL41, ZNF577, SPATA45, TRIM49D2, ST8SIA1, OR2AT4, ADAM18, ATG10, STK11IP, OR52N4, TRPS1, TPH2, STRA8, KRABD2, BRPF3, SLC26A3, NAALADL2, POLGARF, SPARCL1, CLEC7A, SLC39A10
